Gene set: ADAPALENE
Species: Homo sapiens
Database: Harmonizome dataset DGIdb Drug Targets 2026
Description: An adamantane that has formula C28H28O3. (Chemical Entities of Biological Interest Ontology, CHEBI_31174)
Link: https://dgidb.org/results?searchType=drug&searchTerms=ADAPALENE
Set type: drug
Association: protein-drug associations by data aggregation and curation
Measurement: association by data aggregation

Genes (9):
- RXRG (retinoid X receptor gamma)
- RXRB (retinoid X receptor beta)
- RARB (retinoic acid receptor beta)
- RARG (retinoic acid receptor gamma)
- RAB40B (RAB40B, member RAS oncogene family)
- RARA (retinoic acid receptor alpha)
- RXRA (retinoid X receptor alpha)
- BDNF (brain derived neurotrophic factor)
- USP1 (ubiquitin specific peptidase 1)
